# ZXDC (ZXD family zinc finger C)

Organism: Homo sapiens
Source: ChEA3 tissue library, muscle
Content: genes co-expressed with the factor in samples of this tissue

Co-expressed genes (300):
TACC2, MYO18B, FHIP1A, CH17-472G23.4, KIAA1217, INSR, PCNT, RALGAPA2, CECR2, RYR1, ZBTB16, MYPN, STAG3, MTMR3, SVIL, CLASP1, NEB, DAPK2, KIF1B, OBSCN, TNRC6C, ADCY2, USP24, PDE4DIP, NRAP,
CLTCL1, DDI2, MAP4, OTUD7B, SPATA31G1, LRRC30, B3GALNT2, ZZEF1, SSH2, VPS13D, MYOM2, ALPK3, KALRN, PPARGC1B, CMYA5, HERC2, ITIH6, USP13, UNC13B, EGF, ZFYVE26, SOX6, AFF1, SMYD4, CACNA1S,
CXCR6, NEU3, USP54, CEP68, LIMCH1, SPTB, STYXL2, DENND2C, COL4A3, ITGAD, ATP1A2, PDE7A, DMD, HERC1, TBC1D8, VWA8, STAG3L5P, USF3, PATJ, CLIP1, PER2, UBR2, MYO18A, RMND5A, PPM1L,
CAMSAP1, PLA2G4C, DNHD1, SCN4A, STAG3L3, TXLNB, DYRK1A, TTN, ESR1, SETBP1, SLC8A3, MAVS, UBAP1L, ADRB2, CAND2, CASTOR2, BEST3, LARP4B, TP63, ECPAS, HOMER2, SMARCA2, GIGYF2, HMCN2, PPARA,
AKAP6, HECTD1, SLC16A10, TMCC1, FBXO40, FAM193A, NR3C2, PCM1, FBXO42, ACACB, HDAC4, PRKAA2, MDN1, TSPYL6, RREB1, SLCO5A1, HIVEP2, PDLIM3, GTF2IRD2B, EYA4, C10orf71, TBX15, SFMBT1, ANO5, ARID1B,
UBR3, SLC7A2, ABCA5, PLCL2, AC013461.1, CEP85, KMT2C, RASGRP3, USP6, MAP2K6, BICRAL, SYNE2, UBN2, TUT4, PCBD2, ZBTB43, TATDN2P3, MYOM3, LRRC37A2, SPPL2A, KLHL33, GPHN, THRB, RNF144B, PKD1L1,
AMY2B, CIPC, RP11-766F14.2, MTUS1, ZBTB44, GREB1L, FOXN3, CEP350, ZNF592, FILIP1L, KIF13A, HTT, KIAA0232, POLR3E, ATP8A1, PPIP5K1, ASH1L, RORA, TMEM131L, TMPRSS5, KLHL31, ZC3H6, RNF115, ZCCHC2, MLYCD,
PER3, MAST2, RP11-175B9.2, SLC20A2, CASTOR3P, ZNF366, MCF2L, NRDE2, SAR1B, CDK5RAP2, RPTOR, REV1, ANKRD39, FBXW7, ACOX1, CRY2, CLCN4, LONRF2, RILPL1, RBSN, EEF2K, RALGAPA1, TRIM72, TDRD3, PDE4D,
ZNF423, FEM1A, NT5C1A, TBC1D4, F8, RPS6KL1, FBXO34, CPEB3, KLHL24, EZH1, ASB11, TRAPPC9, CLASP2, LMTK2, ZNF142, TRPV1, SALL4P7, LMOD2, MLIP, PPP2R3A, KANSL3, CNNM3, PYGO1, ANK2, PARD3,
AC096949.1, VWF, PPP1R3A, NEK10, TSC1, EPHB1, HECTD4, AMOTL1, RBM33, RIF1, BRD10, XIRP2, ZYG11B, LRRC2, N4BP2L2, AGBL1, PPM1A, ARHGAP10, KPNA4, TRDN, STAT5B, SRMP2, PALMD, CDKAL1, MTOR,
FGGY, PFKM, HSPBAP1, NOS1, CIITA, RGS9BP, DTNA, FANCC, SLC36A2, SECISBP2, AKAP9, ELF2, MYBPC1, WHAMM, ADAM20, ACAP1, USP25, AF121897.4, TCP11L2, PADI2, TNKS2, IKBKB, ABCB4, HUWE1, RP11-213G2.3,
TMEM14EP, WDR7, SLC49A4, KRT18P31, PIK3C2B, MKRN5P, GS1-115G20.2, ATG14, MTMR10, FSD2, PCDHGB8P, ZBTB20, CELF1, FAF1, GTF2IRD1, IL12RB2, USP47, SOCS7, MBNL1, FRY, NDUFS1, CLK4, ASB18, STAG3L2, DIP2C
